microRNA set: hepatocyte growth factor binding (GO:0036458)
Species: Homo sapiens
Database: miEAA, GO Annotations indirect mature

microRNAs (39):
- hsa-miR-766-3p
- hsa-miR-145-5p
- hsa-miR-31-5p
- hsa-miR-3180-5p
- hsa-miR-6512-3p
- hsa-miR-4668-5p
- hsa-miR-4252
- hsa-miR-29a-5p
- hsa-miR-623
- hsa-miR-19a-5p
- hsa-miR-4307
- hsa-miR-548ao-5p
- hsa-miR-19b-2-5p
- hsa-miR-6720-5p
- hsa-miR-19b-1-5p
- hsa-miR-5585-5p
- hsa-miR-2681-5p
- hsa-miR-508-5p
- hsa-miR-202-5p
- hsa-miR-4708-3p
- hsa-miR-4793-3p
- hsa-miR-3685
- hsa-miR-4486
- hsa-miR-3178
- hsa-miR-384
- hsa-miR-1265
- hsa-miR-8065
- hsa-miR-6849-3p
- hsa-miR-661
- hsa-miR-337-3p
- hsa-miR-7703
- hsa-miR-548ax
- hsa-miR-6814-5p
- hsa-miR-939-3p
- hsa-miR-4755-5p
- hsa-miR-2052
- hsa-miR-3613-3p
- hsa-miR-5006-3p
- hsa-miR-5195-3p
